Organism: Homo sapiens
Source: ChEA3 tissue library, adipose
Content: genes co-expressed with the factor in samples of this tissue

Co-expressed genes (300):
CNIH2, CARHSP1, RAET1G, TMEM102, KCTD14, RHOBTB2, NBDY, RP11-89K11.1, ZNF702P, CDIPTOSP, TMEM200C, ZNRF2P2, PYY2, MRPS31P4, CCL27, PYY, ZCCHC18, AC108938.5, TJP3, ALX3, RNF26, ATE1OSP, FAM86FP, TINCR, GPR162,
ANKFN1, LAMP5, LHX2, TIRAP, SLC25A24P1, RP11-1223D19.1, CHRNA5, TMEM191B, ZNF883, ALDH3B1, CDX1, CRISPLD1, CERS6, CCDC183, RP11-795F19.5, GLUD1P3, FAM187A, PDPK1, CERS2, FAM86HP, SPNS1, AC012501.3, RFPL1, CH17-13I23.3, RPSAP41,
RP11-55J15.2, MIPEPP3, TMEM61, RP11-145E5.5, SYT13, LRRC74BNL, INCA1, ALPP, UGT2B7, SMPDL3B, RP11-425L10.1, RP11-204M4.2, ZCCHC12, H1-12P, RAB3A, CCDC181, GCSHP3, SMURF2P1, PFN1P6, FSTL5, STRIP1, SMIM10L2B, CTD-2313N18.7, RP11-104G3.2, RP11-727A23.1,
KCNJ4, RPS21P4, CA7, ACMSD, DUXAP8, KCNK4, RP11-330M2.4, AC092835.2, SELENON, MYADML2, LINC03124, NR2E3, RP11-697N18.3, GLUD1P2, SYT16, RP3-465N24.5, RP11-182J1.14, YTHDF3, RBM4B, SERTM2, NDP, RP11-382B18.5, RP11-123K3.4, RP4-614O4.11, RP11-77K12.5,
CTXN2, RP11-885B4.2, CTD-2666L21.1, CSPG4P5, RP11-307N16.6, WASHC2FP, INHCAP, EEF1DP2, ARMH4, PDE4DIPP4, MRPL42P4, CATSPERZ, PGBD4P3, RP11-343C2.7, RP11-496I2.5, ALPI, DMBT1, GRM5, RP11-763B22.7, NUS1P2, TSSK2, RTP1, AC016582.2, ERLEC1P1, UPK1A,
RP11-404P21.9, RP11-453E17.3, C20orf204, HCG22, PFN1P4, KDM8, AC005779.2, MICE, SRP54-AS1, LINC00674, TRIM26BP, AC009120.3, RP11-15B24.3, OR6E1P, ZNF705EP, RP11-340E6.1, LA16C-60H5.7, LRRC7, VPS11, SCAMP1, DDN, RP11-815J4.6, ANKRD18CP, ENPP7P4, XX-FW81066F1.2,
CCDC192, ZNF705A, HNRNPA1P57, UBE2Q2P6, RP11-553K23.2, GLUD1P6, CEACAM20, UGT2B17, RP11-111F5.5, KRTAP5-2, GAD1, LGALS9DP, GBGT1, AC093724.2, DPPA2P4, PFN1P3, RP11-1223D19.2, AC144568.4, C3orf85, CPLX3, GPR158, SLC39A12, DEFB109B, SMIM2, PPP1R2P1,
CTD-2285G11.1, RP11-23J9.6, ZBTB45P1, HNRNPA1P7, AC007389.1, CLVS2, IFITM4P, SI, ZNF57, RP11-403I13.4, LYPD8, SPINK7, AGAP13P, RP11-343C2.9, LCT, RP11-262H14.11, CTD-2207L17.1, FAM25A, MRPL35P3, CTC-295J13.3, NPPA, PCBP2, RP11-113C12.4, AC000095.12, CYP4A26P,
RP11-303G3.6, OS9, RP11-84A14.6, RPL23AP53, RP11-193F5.4, RP11-763B22.3, RP11-586K12.13, EVX1, RP11-119D9.4, RP11-96L14.7, CHRM1, SEMA4G, KIZ, CALML3, PARP4P3, SPDYE18, RP11-508N22.9, BRINP3, ENPP7P3, RP11-848G14.2, AF001550.9, RP11-403I13.9, RP1-37E16.12, CEP164P1, SIGLEC22P,
AC007272.3, FAM91A3P, DEFB109A, RP11-672F9.1, RP11-433C9.3, NAA60, GPR79P, FAM3D, SPTLC1P1, NBEAP3, SVIL2P, AP005242.1, ACSM4, RPL7P42, APOA4, CACNA2D3, ENPP7P1, BRD3OS, MKRN3, OR52H2P, RAB40AL, ANKRD62P1, RP5-937E21.8, ANTXRLP1, ARSLP1,
TRGV1, MGAM2, WASHC2EP, RPL23AP64, RP11-403F21.4, RP3-391O22.3, AC023908.1, RP11-392E22.5, UBE2L2, AC027682.1, RP11-157L3.6, GRIP2, CDH9, RP13-210D15.4, RP11-402G3.3, CCDC175, PPP1R2, OR51B5, MS4A15, GIMD1, RP11-741G21.1, HMGN2P27, OR8T1P, HSFY2, RP11-613H2.1,
CYP4A27P, RP11-848P1.9, PPIEL, MATN1, AC004381.8, SCN2A, DASS-23B5.1, ZFP90, TMEM238L, CCDC196, RP13-210D15.9, RP11-402G3.5, RNASE7, RP11-474N8.9, CENPBD1P, CTD-2547E10.6, ANOS2P, RP11-58C22.1, RP11-213G2.1, PTP4A1P6, MBL3P, SLC68A1, TPBGL, TRIM31, RNY4P13

Transcription factor: SALL2 (spalt like transcription factor 2)
